Organism: Homo sapiens
Source: ChEA3 tissue library, urinary
Content: genes co-expressed with the factor in samples of this tissue

Co-expressed genes (300):
GET1, IFNAR1, RPS26P5, NEK4P1, PWP2, BACH1, DNAJC28, OLIG1, EPCIP, PDE9A, MRPL39, S100B, AP000295.9, RWDD2B, AP000322.53, CH507-396I9.3, SH3BGR, CBR1, KCNJ15, NCAM2, SSR4P1, YBEY, PKNOX1, C21orf140, IGSF5,
SMIM11B, NRIP1, HUNK, USP16, EVA1C, HSPA13, AP000275.65, VPS26C, PIGP, DSCR4, PCP4, PRMT2, IFNGR2, SPATA20P1, CH507-9B2.4, SYNJ1, PSMG1, AGPAT3, LOC102723475, DSCAM, SLC5A3, MIS18A, SMIM11, TMPRSS3, CH507-9B2.9,
CLDN14, LTN1, ETS2, RBM11, LRRC3, SUMO3, AP001506.1, BACE2, ABCC13, CH507-9B2.1, FBXW11, C21orf91, SLC19A1, GAPDHP16, ABCG1, LCA5L, PRDM15, HLCS, TTC3P1, TEKT4P2, IL10RB, DSCR8, MAP3K7CL, GATD3, JAM2,
POLR2CP1, POLR2C, CH507-152C13.3, ITSN1, DONSON, KRTAP26-1, USP25, SETD4, SPATC1L, TMEM50B, RSPH1, ZBTB21, SLX9, CH507-9B2.5, CHODL, KCNE1, WDR4, HEMK2, EXOSC3, DSTNP1, KCNE2, FAM3B, SCAF4, PCDHA12, TIMM9,
CYYR1, GRIK1, UBASH3A, ADARB1, PCBP3, CFAP298, GABPA, RBMX2P1, SON, KRTAP8-2P, TRPM2, SNX19P3, SLC25A15, IFNAR2, MCM3AP, POFUT2, RP11-432N13.2, PTTG1IP, TRAPPC10, DYRK1A, MORC3, CLDN8, TCP10L, CBR3, RCAN1,
URB1, MTRES1, MSANTD2, IMMT, CLIC6, DOP1B, DIP2A, ICOSLG, BTG3, KRTAP27-1, RRP1, TMPRSS2, ITGB2, ERG, SOD1, PDXK, HSF2BP, SIM2, CFAP410, RRP1B, PCNT, UBE2A, RPSAP64, RBPMSLP, GART,
RP11-215G15.4, PAXBP1, CRYAA, SRSF9P1, UBE2G2, C2CD2, CH507-9B2.3, SIGLEC26P, MEMO1, NLK, TIAM1, DNMT3L, AP000705.6, CHAF1B, RIMKLB, LLPHP2, UMODL1, RP11-51E20.1, SOD1P3, NRSN2, KRTAP13-6P, ADAMTS1, C21orf58, TRIM6-TRIM34, RP5-877J2.1,
RPL12P9, TEKT4, ERLEC1P1, TIMM9P2, RP11-305O4.2, RIMKLBP1, RPS26P4, GAPDHP14, ATP5PO, MRPS6, CCT8P1, METTL21AP1, ADAMTS5, AL356585.1, AL356585.2, SLC37A1, BP-2171C21.6, LSS, ATP5MFP1, FDX1P2, RIPPLY3, EXOSC3P1, PCBP2P1, IGHV7-27, KRAS,
AF165138.7, TFF3, UFC1, RPS9P1, APP, HMGN1P2, RPL18AP2, SAMSN1, PPM1D, RPL37P3, BRWD1, YJU2, AP000275.64, SREK1IP1, SPSB1, RNGTTP1, RPL39P40, BTF3P12, AF121897.4, NCSTNP1, RP11-45M22.4, RPS5P2, RP11-252I14.2, LOC102724594, USF1P1,
CRYZL1, MTCYBP21, SNRPGP4, CBS, LOC102724560, MAPK6P3, MRPL51P2, USF1, PPM1B, MRAP, ANKRD34C, RHOT1, ATP5PF, KRTAP12-1, RP11-382J24.2, AC004022.8, RP11-2H8.3, KRTAP12-2, HMGN1P36, FBXW11P1, RP11-438N5.2, RIMKLBP2, AIRE, THUMPD1, PRKG1,
MRPL51, RP11-63A23.2, AJ239318.1, AL354822.1, KRTAP11-1, CDH22, LIPI, KRTAP22-2, BTF3P6, KRTAP7-1, PFKL, XXBAC-BPG116M5.17, SRSF9, TSPEAR, RP11-718M20.5, SLC25A15P5, DPRXP5, EIF4A1P8, BTF3L4, AL662852.1, AL929561.1, BX248413.1, CR388407.1, CR547123.1, CR933783.1,
NDUFV3, VDAC2P1, RPL3P1, KRTAP20-1, PSMD4P1, NDE1P2, UBE3A, H2AZP1, CYCSP41, KRTAP19-8, CCT8, TTC3, BP-21201H5.1, PPP1R2P2, THUMPD1P1, RP11-520B13.8, U2AF1, BAGE2, ANKRD20A1, AC011431.1, AP000563.2, RP11-139E19.2, TCP10L3, SNRPG, PSMD4

Transcription factor: OLIG2 (oligodendrocyte transcription factor 2)
